# nerve compression syndrome

Organism: Drosophila melanogaster
Source: Alliance of Genome Resources disease annotations
Evidence codes: IEA electronic annotation

Mechanical compression of nerves or nerve roots from internal or external causes. These may result in a conduction block to nerve impulses (due to MYELIN SHEATH dysfunction) or axonal loss. The nerve and nerve sheath injuries may be caused by ISCHEMIA; INFLAMMATION; or a direct mechanical effect.

Associated genes (1):
- Uck (Uridine-cytidine kinase): marker via orthology, IEA based on Uck1 (Rno)

Further genes annotated to more specific terms (2):
- Tsp (Thrombospondin)
- CG30016 (uncharacterized protein)

Identifier: DOID:573
Synonyms: entrapment neuropathies; entrapment neuropathy; external nerve compression syndromes; internal nerve compression syndromes; nerve compression syndromes; nerve entrapment
Parent terms: is a syndrome; is a peripheral nervous system disease
Child terms with annotated genes: carpal tunnel syndrome (2)
